Organism: Homo sapiens
Source: Harmonizome dataset NURSA Protein Complexes
Set type: protein complex
Association: protein-protein complex associations by identification of protein in complex recovered using IP-MS
Measurement: protein complex by immuno-precipitation followed by mass spectrometry

Genes (125):
ABCC4, ADGRF1, ALYREF, ANAPC1, ANAPC10, ANAPC2, ANAPC4, ANAPC5, ANAPC7, ARHGAP19, ATXN2, BICD1, BUB3, C4B, CDC16, CDC23, CDC27, CDH18, CDK19, CEP85, CLTC, CPEB2, CTAGE1, CTTN, DDX17,
DDX39A, DDX3Y, DDX5, DHX9, DSP, EFR3B, EML3, EPRS1, ESCO2, EXOSC10, EXOSC2, EXOSC6, FLNA, FNBP4, FRY, FRYL, GOLGA2, HCFC1, HIP1R, HMBOX1, HNRNPAB, HNRNPR, HNRNPU, HSPA1B, HSPA2,
HSPA5, HSPA6, HSPA8, HSPB1, ILF2, KDM1A, LMNA, LSM12, MAP4K4, MED1, MED12, MED13, MED14, MED15, MED17, MED20, MED23, MED24, MED25, MED27, MED29, MED30, MED4, MED8, MED9,
MKI67, MTREX, MYH9, NCOA5, NCOR1, NCOR2, NONO, NOP2, NPM1, NUMA1, PCBP1, PCMT1, POLR2E, PPP1CA, PPP1CB, QSER1, RBM14, RBM15, RPL7, RPL7A, RPLP0, RPS3, RPS3A, RPS4X, RPS4Y1,
RPS8, RRM2, SERPINI1, SFPQ, SGO1, SMARCA4, SMARCC1, SMARCC2, SNRPA1, STARD7, TARDBP, TCOF1, TMPRSS11A, TOP2A, TOP2B, TPR, TRIM39, TTN, U2AF1, UBE4A, WTAP, YLPM1, ZFR, ZMYM2, ZNF207

Gene list: BL8252 (QSER1)
